Organism: Homo sapiens
Source: Harmonizome dataset COSMIC Cell Line Gene Mutation Profiles
Set type: cell line
Association: gene-cell line associations by mutation of gene in cell line
Measurement: gene mutation by data aggregation

Genes (302):
AACS, ABCA4, ABCG8, ACTRT3, ADAM20, ADAMTS19, ADGB, ADGRE2, ADGRF5, ADH6, ADRB2, AFF2, AMPH, ANAPC5, ANGEL2, ANKRD11, ANKRD27, AP4B1, AQP1, ARFGEF3, ARSK, ATG3, BAHCC1, BBX, BLM,
BNC2, BRDT, BTBD8, C1GALT1, C9, CAB39L, CASP2, CC2D1B, CCM2, CCND2, CD244, CDH17, CDH5, CDYL2, CELSR2, CEP250, CES4A, CES5A, CETN1, CHRNA6, CHST11, CLCNKA, CNOT3, CNOT4, CNTN2,
COL11A1, COL6A2, CPXM2, CRACD, CRELD2, CSMD3, CTU2, CUX2, DACH1, DBF4B, DCLK3, DCLRE1A, DCSTAMP, DDX46, DDX49, DEFB113, DHRS2, DLAT, DNAH11, DOCK5, DROSHA, DYNC2I1, E2F4, EDEM3, EGFR,
EIF3A, EIF3B, ELAPOR1, ELAVL4, ERCC5, ERCC6L, ERMAP, EZR, F11, FAHD2B, FAM169A, FAT3, FCGBP, FGG, FIG4, FNTA, FOSB, FOXA3, FREM2, FURIN, GABRR3, GFM2, GLB1L2, GNAS, GNB1L,
GPATCH2, GPHN, GRAMD1C, GRIK2, GRIN2D, H2BC4, HERC2, HEXIM2, ICA1L, IGSF10, INHBC, INSRR, INTS2, IRX6, ITFG1, ITGB4, KAZN, KCNJ12, KCTD3, KIF21B, KLHDC8B, KLK12, KMT2C, KNG1, KRT5,
KRT81, LARP1, LCE1F, LGSN, LHB, LRRIQ1, LRRN3, LTC4S, LZTR1, MAGEB10, MAN2A1, MAPK7, MDGA2, MED4, MON2, MPL, MROH2A, MROH7, MSH4, MSN, MUC16, MYH14, MYL5, MYL7, MYO10,
MYO1A, MYO3A, NAA35, NANOG, NCKAP5, NEB, NEFM, NEXN, NFATC1, NFKB2, NGDN, NHSL1, NLGN4Y, NLRP4, NLRP5, NME5, NPHP4, NR1D2, NR1H2, NRP2, NUF2, NUP210, NUP210L, NXF1, OR10H5,
OR2A7, OR2W3, OR4C5, OR4K5, PALD1, PCDHA11, PCDHB18P, PDZD2, PELO, PGBD1, PHF14, PIEZO1, PIK3C2B, PIWIL3, PLEKHA5, PLEKHG4, PLEKHG4B, PLOD1, PLOD3, PLPPR4, PLSCR3, PMP2, PNLIPRP3, POLR2E, PPP1R13L,
PPP1R3A, PRICKLE4, PSEN2, PSG2, PTGIR, PTPDC1, PWWP3B, PXN, RAB17, RASSF6, RAX, RBFOX1, RECQL5, RELN, RET, RHOC, RIPOR1, RNH1, RPS6KA5, RPUSD1, RUSC1, RXFP4, RYR3, SAGE1, SAV1,
SCN3A, SELENOV, SERPINB7, SETX, SHANK1, SIGLEC7, SIRAL2, SLC12A2, SLC24A4, SLC25A20, SLIT2, SNRPD2, SORBS1, SP4, SPAG6, SPECC1, SPG7, SPRED3, SRCAP, SSC4D, STK10, TAAR8, TAB2, TAFA5, TAS1R1,
TBCC, TBCK, TGFBR3, TIAM1, TIMMDC1, TJP1, TM4SF1, TMTC2, TNN, TOP3A, TP53, TPP2, TRAF3IP2, TRAPPC9, TRIM26, TRNAU1AP, TSSK1B, TTLL4, TUBA3E, UBA6, UBA7, UIMC1, UNC13A, URB2, USH2A,
USP22, USP24, UTP14A, VMP1, VPS36, VWF, WDR27, WDR35, WDR90, WNT7A, YIF1B, ZCCHC3, ZFAND1, ZFHX4, ZFP64, ZFPM2, ZG16, ZHX2, ZNF429, ZNF474, ZNF528, ZNF546, ZNF717, ZNF730, ZNF780B,
ZNF799, ZNF836

Set: NCI-H820
disease: papillary adenocarci- noma (lung primary) (Cell Line Ontology, CLO_0008119)
